GO term: negative regulation of release of sequestered calcium ion into cytosol
Species: Xenopus laevis
Database: Gene Ontology annotations
Description: Any process that stops, prevents, or reduces the frequency, rate or extent of the release into the cytosolic compartment of calcium ions sequestered in the endoplasmic reticulum or mitochondria.
Identifier: GO:0051280
Synonyms: down regulation of release of sequestered calcium ion into cytosol; down-regulation of release of sequestered calcium ion into cytosol; downregulation of release of sequestered calcium ion into cytosol; negative regulation of cytosolic release of sequestered calcium ion (Ca2+); negative regulation of cytosolic release of stored calcium ion (Ca2+); negative regulation of release of stored calcium ion (Ca2+) into cytosol
Parent terms: is a regulation of release of sequestered calcium ion into cytosol; is a negative regulation of calcium ion transmembrane transport
Regulates: negatively regulates release of sequestered calcium ion into cytosol
Child terms with annotated genes: negative regulation of ryanodine-sensitive calcium-release channel activity (1)
Aspect: biological process
Evidence codes: ISA sequence alignment

Genes annotated directly (1):
- fkbp1a.L (FKBP prolyl isomerase 1A L homeolog): acts upstream of or within, ISA PMID:11341768
